Organism: Homo sapiens
Source: Enrichr library Rare Diseases AutoRIF Gene Lists
Set type: genes associated with a disease
Resource: https://amp.pharm.mssm.edu/geneshot/

Genes (100):
- GAPDH (glyceraldehyde-3-phosphate dehydrogenase)
- CEACAM5 (CEA cell adhesion molecule 5)
- LDHA (lactate dehydrogenase A)
- S100B (S100 calcium binding protein B)
- GPT (glutamic--pyruvic transaminase)
- BDNF (brain derived neurotrophic factor)
- SRXN1 (sulfiredoxin 1)
- NES (nestin)
- RPE (ribulose-5-phosphate-3-epimerase)
- LDHB (lactate dehydrogenase B)
- NGF (nerve growth factor)
- CBL (Cbl proto-oncogene)
- MIF (macrophage migration inhibitory factor)
- C3 (complement C3)
- HIF1A (hypoxia inducible factor 1 subunit alpha)
- STAT3 (signal transducer and activator of transcription 3)
- CCK (cholecystokinin)
- ALB (albumin)
- SOD1 (superoxide dismutase 1)
- SCD (stearoyl-CoA desaturase)
- HP (haptoglobin)
- MPO (myeloperoxidase)
- KIT (KIT proto-oncogene, receptor tyrosine kinase)
- RHO (rhodopsin)
- TERT (telomerase reverse transcriptase)
- ANG (angiogenin)
- KEAP1 (kelch like ECH associated protein 1)
- DLD (dihydrolipoamide dehydrogenase)
- HEBP1 (heme binding protein 1)
- PDP1 (pyruvate dehydrogenase phosphatase catalytic subunit 1)
- GFAP (glial fibrillary acidic protein)
- TAT (tyrosine aminotransferase)
- PDC (phosducin)
- CRP (C-reactive protein)
- PTEN (phosphatase and tensin homolog)
- C6 (complement C6)
- REN (renin)
- CA2 (carbonic anhydrase 2)
- ADORA1 (adenosine A1 receptor)
- FAS (Fas cell surface death receptor)
- FOS (Fos proto-oncogene, AP-1 transcription factor subunit)
- HMOX1 (heme oxygenase 1)
- PTGS2 (prostaglandin-endoperoxide synthase 2)
- CD14 (CD14 molecule)
- TNF (tumor necrosis factor)
- PDHX (pyruvate dehydrogenase complex component X)
- NFE2L2 (NFE2 like bZIP transcription factor 2)
- P2RX7 (purinergic receptor P2X 7)
- CHRNA7 (cholinergic receptor nicotinic alpha 7 subunit)
- NDUFS4 (NADH:ubiquinone oxidoreductase subunit S4)
- PDK2 (pyruvate dehydrogenase kinase 2)
- GAN (gigaxonin)
- FH (fumarate hydratase)
- PDHA1 (pyruvate dehydrogenase E1 subunit alpha 1)
- GCDH (glutaryl-CoA dehydrogenase)
- PCNA (proliferating cell nuclear antigen)
- GPI (glucose-6-phosphate isomerase)
- HMGB1 (high mobility group box 1)
- LPO (lactoperoxidase)
- MADD (MAP kinase activating death domain)
- NFU1 (NFU1 iron-sulfur cluster scaffold)
- GAA (alpha glucosidase)
- LDHD (lactate dehydrogenase D)
- TG (thyroglobulin)
- NLRP3 (NLR family pyrin domain containing 3)
- MYC (MYC proto-oncogene, bHLH transcription factor)
- ETFDH (electron transfer flavoprotein dehydrogenase)
- SMPD1 (sphingomyelin phosphodiesterase 1)
- CCL2 (C-C motif chemokine ligand 2)
- NOS1 (nitric oxide synthase 1)
- CCL4 (C-C motif chemokine ligand 4)
- VWF (von Willebrand factor)
- TLR4 (toll like receptor 4)
- HSF1 (heat shock transcription factor 1)
- PDK1 (pyruvate dehydrogenase kinase 1)
- DDIT3 (DNA damage inducible transcript 3)
- G6PD (glucose-6-phosphate dehydrogenase)
- PGC (progastricsin)
- APOE (apolipoprotein E)
- UCP2 (uncoupling protein 2)
- BCL2 (BCL2 apoptosis regulator)
- CD34 (CD34 molecule)
- LDLR (low density lipoprotein receptor)
- CASP3 (caspase 3)
- CD4 (CD4 molecule)
- SOD2 (superoxide dismutase 2)
- PDK4 (pyruvate dehydrogenase kinase 4)
- PRKN (parkin RBR E3 ubiquitin protein ligase)
- NOS2 (nitric oxide synthase 2)
- ADAMTS13 (ADAM metallopeptidase with thrombospondin type 1 motif 13)
- SIRT1 (sirtuin 1)
- CASP8 (caspase 8)
- CA1 (carbonic anhydrase 1)
- BCL2L1 (BCL2 like 1)
- SLC2A3 (solute carrier family 2 member 3)
- TPM3 (tropomyosin 3)
- BAX (BCL2 associated X, apoptosis regulator)
- CASP1 (caspase 1)
- PPARGC1A (PPARG coactivator 1 alpha)
- C2 (complement C2)

Set: Lactate dehydrogenase deficiency
